Organism: Homo sapiens
Source: Harmonizome dataset DisGeNET Gene-Disease Associations
Set type: disease
Association: gene-disease associations curated from genetic association studies
Measurement: genetic association by data aggregation from genome-wide association and other genetic association studies

Genes (12):
ACR, PSMA6, RBM45, TNF, CRYGD, HLA-A, LTA, HLA-DRB1, VTCN1, IL1RN, IL10, MBL2

Gene set: Oligoarticular Arthritis
Link: https://www.disgenet.org/browser/0/1/0/C3892044
